Organism: Mus musculus
Source: RegNetwork

Targets (12):
- Atrx (ATRX, chromatin remodeler)
- Creb1 (cAMP responsive element binding protein 1)
- Ep300 (E1A binding protein p300)
- Ewsr1 (Ewing sarcoma breakpoint region 1)
- Hdac1 (histone deacetylase 1)
- Hdac2 (histone deacetylase 2)
- Prmt6 (protein arginine N-methyltransferase 6)
- Sin3a (SIN3 transcription regulator family member A)
- Sirt1 (sirtuin 1)
- Smarce1 (SWI/SNF related BAF chromatin remodeling complex subunit E1)
- Smc1a (structural maintenance of chromosomes 1A)
- Smc3 (structural maintenance of chromosomes 3)

Regulator: Mecp2 (methyl CpG binding protein 2)
